protein-DNA complex disassembly
Canis lupus familiaris, Gene Ontology annotations

The disaggregation of a protein-DNA complex into its constituent components.

Identifier: GO:0032986
Synonyms: DNA-protein complex disassembly
Parent terms: is a protein-containing complex disassembly; is a protein-DNA complex organization
Child terms with annotated genes: nucleosome disassembly (8); DNA recombinase disassembly (2)
Aspect: biological process
Evidence codes: IEA electronic annotation

Genes annotated directly (1):
- RPL23 (ribosomal protein L23): involved in, IEA

Further genes annotated to more specific terms (10):
- ATAD2 (ATPase family AAA domain containing 2)
- ATAD2B (ATPase family AAA domain containing 2B)
- FIGNL1 (fidgetin like 1)
- FIRRM (FIGNL1 interacting regulator of recombination and mitosis)
- GRWD1 (glutamate rich WD repeat containing 1)
- H2AC25 (H2A clustered histone 25)
- MPO (myeloperoxidase)
- SSRP1 (structure specific recognition protein 1)
- SUPT16H (SPT16 homolog, facilitates chromatin remodeling subunit)
- TNP1 (transition protein 1)
